# PMC9538974-JCB 202111137 TableS3.xlsx-AD16 EX527 Down Genes GO BP-Unnamed 30

Organism: Homo sapiens
Source: Enrichr library Rummagene signatures
Set type: gene sets mined from supplementary tables of open-access papers
Resource: https://rummagene.com/

Labelled down (18):
- ABCG1 (ATP binding cassette subfamily G member 1)
- AGT (angiotensinogen)
- ANXA2 (annexin A2)
- ANXA2P2 (annexin A2 pseudogene 2)
- CD320 (CD320 molecule)
- DEGS1 (delta 4-desaturase, sphingolipid 1)
- DKK1 (dickkopf Wnt signaling pathway inhibitor 1)
- ELANE (elastase, neutrophil expressed)
- HGF (hepatocyte growth factor)
- LGMN (legumain)
- LIMA1 (LIM domain and actin binding 1)
- PCK1 (phosphoenolpyruvate carboxykinase 1)
- PFKFB1 (6-phosphofructo-2-kinase/fructose-2,6-biphosphatase 1)
- PSMA3 (proteasome 20S subunit alpha 3)
- PSMB2 (proteasome 20S subunit beta 2)
- RAMP2 (receptor activity modifying protein 2)
- SERPINE1 (serpin family E member 1)
- VCAM1 (vascular cell adhesion molecule 1)

Study: PMC9538974
